Organism: Homo sapiens
Source: Enrichr library Rare Diseases GeneRIF Gene Lists
Set type: genes associated with a disease
Resource: https://www.ncbi.nlm.nih.gov/gene/about-generif

Genes (18):
CACNA2D1, CCL5, COLEC10, COLEC11, CXCL10, DAXX, HGF, IFITM3, IFNG, IL33, IL33R, KLF2, MMP2, MMP9, RAD51C, RANGRF, SCN5A, ZC3H12D

Set: Storm syndrome
